Organism: Homo sapiens
Source: miEAA, MNDR precursor

microRNAs (40):
hsa-mir-1-1, hsa-mir-100, hsa-mir-10b, hsa-mir-125a, hsa-mir-125b-1, hsa-mir-125b-2, hsa-mir-126, hsa-mir-128-2, hsa-mir-130b, hsa-mir-143, hsa-mir-145, hsa-mir-148a, hsa-mir-155, hsa-mir-194-1, hsa-mir-195, hsa-mir-196a-1, hsa-mir-197, hsa-mir-198, hsa-mir-199a-1, hsa-mir-199a-2, hsa-mir-199b, hsa-mir-202, hsa-mir-203a, hsa-mir-205, hsa-mir-20a,
hsa-mir-210, hsa-mir-217, hsa-mir-223, hsa-mir-26b, hsa-mir-31, hsa-mir-339, hsa-mir-375, hsa-mir-383, hsa-mir-409, hsa-mir-483, hsa-mir-494, hsa-mir-497, hsa-mir-7-3, hsa-mir-96, hsa-mir-99a

microRNA set: Gastrointestinal system disease
